Transcription factor: BRD3 (bromodomain containing 3) (part 3 of 3)
Species: Homo sapiens
Database: TFLink, small- and large-scale evidence

Targets, continued:
RAPGEF2 RAPGEF3 RAPGEF4 RAPGEF5 RAPGEF6 RAPGEFL1 RAPH1 RARA RARB RARG RARS1 RARS2 RASA1 RASA2 RASA3 RASAL2 RASD2 RASEF RASGEF1B RASGRF1 RASGRP2 RASGRP3 RASGRP4 RASIP1 RASL10B
RASSF1 RASSF3 RASSF4 RASSF6 RASSF7 RASSF8 RASSF9 RAVER1 RAVER2 RB1 RB1CC1 RBAK RBAK-RBAKDN RBBP4 RBBP5 RBBP6 RBBP7 RBBP8 RBBP8NL RBBP9 RBCK1 RBFA RBFOX2 RBIS RBKS
RBL1 RBL2 RBM10 RBM12 RBM12B RBM14 RBM15 RBM17 RBM18 RBM19 RBM20 RBM22 RBM23 RBM25 RBM26 RBM27 RBM28 RBM3 RBM33 RBM34 RBM38 RBM39 RBM4 RBM42 RBM45
RBM47 RBM48 RBM4B RBM5 RBM6 RBM7 RBM8A RBMS1 RBMS2 RBMS3 RBMX RBMX2 RBMXL1 RBP5 RBP7 RBPJ RBPJL RBPMS RBPMS2 RBSN RBX1 RC3H1 RC3H2 RCAN1 RCAN2
RCAN3 RCBTB1 RCBTB2 RCC1 RCC1L RCC2 RCCD1 RCE1 RCHY1 RCL1 RCN1 RCN2 RCOR2 RCOR3 RCSD1 RDH10 RDH11 RDH13 RDH14 RDM1 RDX RECK RECQL RECQL4 RECQL5
REEP1 REEP2 REEP3 REEP4 REEP5 REEP6 REL RELA RELB RELCH RELL1 RELL2 RELT REPIN1 REPS1 REPS2 RER1 RERE RERG RERGL RESF1 REST RETREG1 RETREG2 RETREG3
RETSAT REV1 REV3L REX1BD REXO1 REXO2 REXO4 REXO5 RFC1 RFC2 RFC3 RFC4 RFC5 RFESD RFFL RFK RFLNA RFNG RFT1 RFTN1 RFTN2 RFWD3 RFX1 RFX2 RFX3
RFX5 RFX6 RFX7 RFX8 RFXANK RFXAP RGL1 RGL2 RGL3 RGMA RGMB RGP1 RGS1 RGS10 RGS12 RGS14 RGS17 RGS19 RGS2 RGS20 RGS3 RGS4 RGS5 RGS9 RGS9BP
RHBDD1 RHBDD2 RHBDD3 RHBDF1 RHBDF2 RHCE RHEB RHEBL1 RHEX RHNO1 RHOA RHOB RHOBTB1 RHOBTB2 RHOBTB3 RHOC RHOD RHOF RHOJ RHOQ RHOT1 RHOT2 RHOU RHPN1 RIBC1
RIC1 RIC8A RIC8B RICTOR RIDA RIF1 RIIAD1 RILP RILPL1 RILPL2 RIMKLA RIMKLB RIMOC1 RIMS2 RIN1 RIN2 RING1 RINL RINT1 RIOK1 RIOK2 RIOK3 RIOX1 RIOX2 RIPK1
RIPK2 RIPK4 RIPOR1 RIPOR3 RIPPLY2 RIT1 RITA1 RLF RLIG1 RLIM RLN1 RLN2 RMC1 RMDN1 RMDN2 RMDN3 RMI1 RMI2 RMND1 RMND5B RMP64 RNASE4 RNASEH1 RNASEH2A RNASEH2B
RNASEH2C RNASEK RNASEK-C17orf49 RNASEL RNASET2 RND2 RND3 RNF10 RNF103 RNF11 RNF111 RNF113A RNF114 RNF115 RNF121 RNF123 RNF125 RNF126 RNF13 RNF130 RNF135 RNF138 RNF139 RNF14 RNF141
RNF144A RNF144B RNF145 RNF146 RNF149 RNF150 RNF152 RNF157 RNF166 RNF167 RNF168 RNF169 RNF170 RNF180 RNF181 RNF182 RNF185 RNF187 RNF19A RNF19B RNF2 RNF20 RNF207 RNF208 RNF212
RNF212B RNF213 RNF214 RNF215 RNF216 RNF217 RNF220 RNF227 RNF24 RNF25 RNF26 RNF31 RNF32 RNF34 RNF38 RNF4 RNF40 RNF41 RNF43 RNF44 RNF5 RNF6 RNF7 RNF8 RNFT1
RNFT2 RNGTT RNH1 RNMT RNPC3 RNPEP RNPEPL1 RNPS1 RO60 ROBO2 ROBO3 ROBO4 ROCK1 ROCK2 ROM1 ROMO1 ROPN1L ROR1 ROR2 RP1L1 RP2 RP9 RPA1 RPA2 RPA3
RPAIN RPAP1 RPAP2 RPAP3 RPE RPF1 RPF2 RPGRIP1L RPH3AL RPIA RPL10 RPL10A RPL11 RPL12 RPL13 RPL13A RPL14 RPL15 RPL17 RPL17-C18orf32 RPL18 RPL18A RPL19 RPL21 RPL22
RPL22L1 RPL23 RPL23A RPL24 RPL26 RPL26L1 RPL27 RPL27A RPL28 RPL29 RPL3 RPL31 RPL32 RPL34 RPL35 RPL35A RPL36 RPL36A RPL36A-HNRNPH2 RPL36AL RPL37 RPL37A RPL38 RPL39 RPL39L
RPL3L RPL4 RPL41 RPL5 RPL6 RPL7 RPL7A RPL7L1 RPL8 RPL9 RPLP0 RPLP1 RPLP2 RPN1 RPN2 RPP14 RPP21 RPP25 RPP25L RPP30 RPP38 RPP40 RPRD1A RPRD1B RPRD2
RPRM RPS10 RPS10-NUDT3 RPS11 RPS12 RPS13 RPS14 RPS15 RPS15A RPS16 RPS17 RPS18 RPS19 RPS19BP1 RPS20 RPS21 RPS23 RPS24 RPS25 RPS26 RPS27 RPS27A RPS27L RPS28 RPS29
RPS3 RPS3A RPS4X RPS4Y1 RPS5 RPS6 RPS6KA1 RPS6KA2 RPS6KA3 RPS6KA5 RPS6KA6 RPS6KB1 RPS6KB2 RPS6KC1 RPS7 RPS8 RPS9 RPSA RPTOR RPUSD1 RPUSD2 RPUSD3 RPUSD4 RRAGA RRAGD
RRAS RRBP1 RREB1 RRM1 RRM2 RRM2B RRN3 RRP1 RRP12 RRP15 RRP1B RRP36 RRP7A RRP8 RRP9 RSAD1 RSBN1 RSBN1L RSF1 RSL1D1 RSL24D1 RSPH14 RSPH3 RSPH4A RSPO3
RSPRY1 RSRC1 RSRC2 RSRP1 RSU1 RTBDN RTCA RTCB RTEL1 RTEL1-TNFRSF6B RTF1 RTKN RTKN2 RTL10 RTL6 RTL8A RTL8B RTL8C RTN1 RTN2 RTN3 RTN4 RTN4IP1 RTN4R RTN4RL2
RTP3 RTRAF RTTN RUBCN RUFY1 RUFY2 RUFY3 RUFY4 RUNDC1 RUNDC3B RUNX1 RUNX1T1 RUNX2 RUNX3 RUSC1 RUSC2 RUSF1 RUVBL1 RUVBL2 RWDD1 RWDD2A RWDD2B RWDD3 RWDD4 RXFP1
RXFP4 RXRA RXRB RXYLT1 RYBP RYK RYR2 S100A1 S100A10 S100A11 S100A13 S100A14 S100A16 S100A2 S100A3 S100A4 S100A5 S100A6 S100PBP S100Z S1PR2 S1PR5 SAAL1 SAC3D1 SACK1B
SACK1D SACK1G SACM1L SACS SAE1 SAFB SAFB2 SALL1 SALL4 SAMD10 SAMD11 SAMD12 SAMD13 SAMD14 SAMD15 SAMD3 SAMD4A SAMD4B SAMD5 SAMD8 SAMD9 SAMD9L SAMHD1 SAMM50 SAMTOR
SANBR SAP130 SAP18 SAP30 SAP30BP SAP30L SAPCD2 SAR1A SAR1B SARAF SARM1 SARS1 SARS2 SART1 SART3 SASH1 SASH3 SASS6 SAT1 SAT2 SATB1 SATB2 SAV1 SAXO1 SAXO2
SAXO6 SAYSD1 SBDS SBF1 SBF2 SBK1 SBK3 SBNO1 SBNO2 SC5D SCAF1 SCAF11 SCAF4 SCAF8 SCAMP1 SCAMP2 SCAMP3 SCAMP4 SCAMP5 SCAND1 SCAND3 SCAP SCAPER SCARA3 SCARB1
SCARB2 SCD SCD5 SCFD1 SCFD2 SCG5 SCGB2B2 SCGB3A2 SCGN SCHIP1 SCIN SCLT1 SCLY SCMH1 SCML1 SCML2 SCN1B SCN3B SCN9A SCNM1 SCNN1A SCO1 SCO2 SCOC SCP2
SCPEP1 SCRN1 SCRN2 SCRN3 SCYL2 SCYL3 SDAD1 SDC1 SDC2 SDCBP SDCBP2 SDCCAG8 SDE2 SDF2 SDF2L1 SDF4 SDHA SDHAF1 SDHAF2 SDHAF3 SDHAF4 SDHB SDHC SDHD SDK2
SDR39U1 SDSL SEC11A SEC11C SEC13 SEC14L1 SEC14L5 SEC16A SEC16B SEC22A SEC22B SEC22C SEC23A SEC23B SEC23IP SEC24A SEC24B SEC24C SEC24D SEC31A SEC61A1 SEC61A2 SEC61B SEC61G SEC62
SEC63 SECISBP2 SECISBP2L SEH1L SEL1L2 SEL1L3 SELENBP1 SELENOF SELENOH SELENOI SELENOK SELENOM SELENON SELENOP SELENOS SELENOT SELENOW SELPLG SEM1 SEMA3A SEMA3B SEMA3C SEMA3D SEMA3E SEMA3G
SEMA4A SEMA4B SEMA4C SEMA4D SEMA4F SEMA5A SEMA5B SEMA6A SEMA6D SEMA7A SENP1 SENP2 SENP3 SENP3-EIF4A1 SENP5 SENP6 SENP7 SENP8 SEPHS1 SEPHS2 SEPSECS SEPTIN1 SEPTIN10 SEPTIN11 SEPTIN2
SEPTIN4 SEPTIN7 SEPTIN8 SEPTIN9 SERAC1 SERBP1 SERF2 SERGEF SERHL2 SERINC1 SERINC2 SERINC3 SERINC4 SERINC5 SERP1 SERP2 SERPINB1 SERPINB2 SERPINB6 SERPINB7 SERPINB8 SERPINE1 SERPINE2 SERPINH1 SERPINI1
SERTAD1 SERTAD2 SERTAD3 SESN1 SESN2 SESN3 SESTD1 SET SETBP1 SETD1A SETD1B SETD2 SETD3 SETD4 SETD5 SETD6 SETD7 SETD9 SETDB1 SETDB2 SETMAR SETX SEZ6 SF1 SF3A1
SF3A2 SF3A3 SF3B1 SF3B2 SF3B3 SF3B4 SF3B5 SF3B6 SFI1 SFMBT1 SFN SFPQ SFR1 SFRP2 SFSWAP SFT2D1 SFT2D2 SFT2D3 SFXN2 SFXN3 SFXN4 SFXN5 SGCB SGCE SGF29
SGIP1 SGK1 SGK3 SGMS1 SGMS2 SGO1 SGO2 SGPL1 SGPP1 SGSH SGSM1 SGSM2 SGSM3 SGTA SGTB SH2B1 SH2D3C SH2D4A SH2D5 SH2D6 SH2D7 SH3BGR SH3BGRL SH3BGRL2 SH3BGRL3
SH3BP1 SH3BP2 SH3BP4 SH3BP5L SH3D19 SH3GL1 SH3GL3 SH3GLB1 SH3GLB2 SH3KBP1 SH3PXD2A SH3PXD2B SH3RF1 SH3RF2 SH3RF3 SH3TC1 SH3TC2 SH3YL1 SHANK2 SHARPIN SHB SHBG SHC1 SHC2 SHC4
SHCBP1 SHF SHFL SHISA2 SHISA4 SHISA5 SHISAL2B SHKBP1 SHLD1 SHLD2 SHLD3 SHMT1 SHMT2 SHOC1 SHOC2 SHOX2 SHPK SHPRH SHQ1 SHROOM1 SHROOM3 SHTN1 SIAH1 SIAH2 SIDT1
SIDT2 SIGIRR SIGLEC9 SIGMAR1 SIK2 SIK3 SIKE1 SIL1 SIM1 SIN3A SIN3B SINHCAF SIPA1L1 SIPA1L3 SIRAL1 SIRAL2 SIRPA SIRPB1 SIRT1 SIRT2 SIRT3 SIRT4 SIRT5 SIRT6 SIRT7
SIVA1 SIX1 SIX3 SIX4 SIX5 SIX6 SKA1 SKA2 SKA3 SKAP1 SKAP2 SKI SKIC2 SKIC3 SKIC8 SKIDA1 SKIL SKOR2 SKP1 SKP2 SLAIN1 SLAIN2 SLBP SLC10A3 SLC10A4
SLC10A7 SLC11A2 SLC12A1 SLC12A2 SLC12A4 SLC12A6 SLC12A8 SLC12A9 SLC13A3 SLC13A4 SLC15A2 SLC15A3 SLC15A4 SLC16A1 SLC16A10 SLC16A13 SLC16A14 SLC16A2 SLC16A3 SLC16A4 SLC16A5 SLC16A6 SLC16A7 SLC16A9 SLC17A5
SLC17A7 SLC18B1 SLC19A1 SLC19A2 SLC1A1 SLC1A3 SLC1A4 SLC1A5 SLC20A1 SLC20A2 SLC22A11 SLC22A15 SLC22A2 SLC22A23 SLC22A4 SLC22A5 SLC23A3 SLC24A1 SLC24A2 SLC25A10 SLC25A11 SLC25A12 SLC25A13 SLC25A16 SLC25A17
SLC25A18 SLC25A19 SLC25A20 SLC25A24 SLC25A25 SLC25A26 SLC25A27 SLC25A29 SLC25A3 SLC25A30 SLC25A32 SLC25A33 SLC25A35 SLC25A36 SLC25A37 SLC25A38 SLC25A39 SLC25A4 SLC25A40 SLC25A42 SLC25A44 SLC25A45 SLC25A46 SLC25A5 SLC25A51
SLC25A6 SLC26A11 SLC26A2 SLC26A6 SLC26A9 SLC27A1 SLC27A3 SLC27A4 SLC27A5 SLC27A6 SLC29A1 SLC29A3 SLC2A1 SLC2A11 SLC2A12 SLC2A14 SLC2A2 SLC2A3 SLC2A4RG SLC2A6 SLC2A9 SLC30A1 SLC30A10 SLC30A3 SLC30A4
SLC30A5 SLC30A6 SLC30A7 SLC30A9 SLC31A1 SLC33A1 SLC33A2 SLC34A1 SLC35A1 SLC35A2 SLC35A3 SLC35A4 SLC35A5 SLC35B1 SLC35B2 SLC35B3 SLC35B4 SLC35C1 SLC35D1 SLC35D3 SLC35D4 SLC35E1 SLC35E3 SLC35E4 SLC35F1
SLC35F5 SLC35F6 SLC35G1 SLC35G2 SLC35G6 SLC35H1 SLC36A1 SLC36A4 SLC37A2 SLC37A3 SLC38A1 SLC38A10 SLC38A11 SLC38A12 SLC38A2 SLC38A4 SLC38A6 SLC38A7 SLC38A9 SLC39A1 SLC39A10 SLC39A11 SLC39A13 SLC39A14 SLC39A3
SLC39A6 SLC39A7 SLC39A8 SLC39A9 SLC3A1 SLC3A2 SLC40A1 SLC41A1 SLC41A2 SLC41A3 SLC43A1 SLC43A2 SLC43A3 SLC44A1 SLC44A2 SLC44A3 SLC45A3 SLC45A4 SLC46A1 SLC46A3 SLC48A1 SLC49A3 SLC49A4 SLC4A1AP SLC4A2
SLC4A3 SLC4A4 SLC4A7 SLC4A8 SLC50A1 SLC5A3 SLC5A6 SLC5A8 SLC60A1 SLC60A2 SLC61A1 SLC66A1 SLC66A2 SLC66A3 SLC67A1 SLC67A2 SLC68A1 SLC6A11 SLC6A12 SLC6A15 SLC6A19 SLC6A4 SLC6A6 SLC6A9 SLC71A1
SLC71A2 SLC71A3P SLC75A1 SLC7A1 SLC7A11 SLC7A2 SLC7A5 SLC7A6 SLC7A6OS SLC7A7 SLC7A8 SLC8B1 SLC9A1 SLC9A5 SLC9A7 SLC9A8 SLC9B1 SLC9B2 SLC9C1 SLC9D1 SLCO2A1 SLCO2B1 SLCO3A1 SLCO4A1 SLCO4C1
SLCO5A1 SLF1 SLF2 SLFN11 SLFN12 SLFN13 SLFN5 SLIRP SLIRP-OT1 SLIT2 SLITRK3 SLITRK5 SLK SLMAP SLTM SLU7 SLX4 SLX4IP SLX9 SMAD1 SMAD2 SMAD3 SMAD4 SMAD5 SMAD6
SMAD7 SMAD9 SMAGP SMAP1 SMAP2 SMARCA1 SMARCA2 SMARCA4 SMARCA5 SMARCAD1 SMARCAL1 SMARCB1 SMARCC1 SMARCC2 SMARCD1 SMARCD2 SMARCD3 SMARCE1 SMC1A SMC2 SMC3 SMC4 SMC5 SMC6 SMCHD1
SMCR8 SMDT1 SMG1 SMG5 SMG6 SMG7 SMG8 SMG9 SMIM10 SMIM10L1 SMIM12 SMIM13 SMIM14 SMIM15 SMIM19 SMIM20 SMIM26 SMIM29 SMIM30 SMIM36 SMIM7 SMIM8 SMKR1 SMNDC1 SMO
SMPD1 SMPD2 SMPD3 SMPD4 SMPDL3B SMS SMTN SMUG1 SMURF1 SMURF2 SMYD2 SMYD3 SMYD4 SMYD5 SNAI1 SNAI3 SNAP23 SNAP29 SNAP47 SNAP91 SNAPC1 SNAPC3 SNAPC4 SNAPC5 SNAPIN
SNCA SNCAIP SNCG SND1 SNF8 SNIP1 SNN SNORC SNPH SNRK SNRNP200 SNRNP25 SNRNP27 SNRNP35 SNRNP40 SNRNP48 SNRNP70 SNRPA SNRPA1 SNRPB SNRPB2 SNRPC SNRPD1 SNRPD2 SNRPD3
SNRPE SNRPF SNRPG SNRPN SNTA1 SNTB1 SNTB2 SNU13 SNUPN SNURF SNW1 SNX1 SNX10 SNX11 SNX12 SNX13 SNX14 SNX15 SNX16 SNX17 SNX18 SNX19 SNX2 SNX20 SNX21
SNX24 SNX25 SNX27 SNX29 SNX3 SNX30 SNX32 SNX4 SNX5 SNX6 SNX7 SNX8 SOAT1 SOBP SOCS1 SOCS2 SOCS3 SOCS4 SOCS5 SOCS6 SOCS7 SOD1 SOD2 SOD3 SOHLH2
SON SORBS1 SORBS2 SORBS3 SORCS1 SORT1 SOS1 SOS2 SOSTDC1 SOWAHB SOWAHC SOX11 SOX12 SOX2 SOX30 SOX5 SOX6 SOX7 SOX9 SP1 SP100 SP110 SP140L SP2 SP3
SP4 SP5 SP7 SP8 SPA17 SPAAR SPACA5 SPACA6 SPACA9 SPAG1 SPAG16 SPAG17 SPAG4 SPAG5 SPAG7 SPAG8 SPAG9 SPARC SPART SPAST SPATA1 SPATA12 SPATA13 SPATA17 SPATA18
SPATA2 SPATA20 SPATA24 SPATA2L SPATA33 SPATA4 SPATA6 SPATA6L SPATA7 SPATC1L SPATS2 SPATS2L SPC24 SPC25 SPCS1 SPCS2 SPCS3 SPDL1 SPDYC SPECC1 SPECC1L SPEF2 SPEG SPEN SPESP1
SPG11 SPG21 SPG7 SPHK1 SPHK2 SPICE1 SPIDR SPIN1 SPIN3 SPINK9 SPINT2 SPIRE1 SPIRE2 SPMAP2L SPMIP4 SPNS1 SPNS3 SPOCD1 SPOP SPOPL SPOUT1 SPPL2A SPPL2B SPPL3 SPRED1
SPRED2 SPRED3 SPRING SPRTN SPRY1 SPRY2 SPRY3 SPRY4 SPRYD3 SPRYD4 SPRYD7 SPSB1 SPSB2 SPSB3 SPTAN1 SPTB SPTBN1 SPTBN4 SPTLC1 SPTLC2 SPTY2D1 SQLE SQOR SQSTM1 SRA1
SRBD1 SRC SRCAP SRCIN1 SRD5A1 SRD5A3 SREBF1 SREBF2 SREK1 SREK1IP1 SRF SRFBP1 SRGAP1 SRGAP3 SRI SRM SRP14 SRP19 SRP54 SRP68 SRP9 SRPK1 SRPK2 SRPRA SRPRB
SRPX2 SRR SRRD SRRM1 SRRM2 SRRM5 SRRT SRSF1 SRSF10 SRSF11 SRSF2 SRSF3 SRSF4 SRSF5 SRSF6 SRSF7 SRSF9 SRXN1 SS18 SS18L1 SS18L2 SSB SSBP1 SSBP2 SSBP3
SSBP4 SSC4D SSC5D SSH1 SSH2 SSMEM1 SSNA1 SSPN SSR1 SSR2 SSR4 SSRP1 SSTR2 SSTR3 SSU72 SSX2IP ST13 ST20 ST3GAL1 ST3GAL2 ST3GAL3 ST3GAL4 ST3GAL5 ST3GAL6 ST6GAL1
ST6GALNAC3 ST6GALNAC4 ST6GALNAC6 ST7 ST7L ST8SIA4 ST8SIA6 STAC STAC2 STAG1 STAG2 STAG3 STAM STAM2 STAMBP STAMBPL1 STAP2 STARD10 STARD13 STARD3 STARD3NL STARD4 STARD5 STARD6 STARD7
STARD9 STAT1 STAT2 STAT3 STAT4 STAT5B STAT6 STAU1 STAU2 STBD1 STC2 STEAP1 STEAP2 STEAP3 STEEP1 STIL STIM1 STIM2 STING1 STIP1 STK11 STK11IP STK16 STK17A STK17B
STK24 STK25 STK26 STK3 STK32A STK32C STK33 STK35 STK36 STK38 STK38L STK39 STK4 STK40 STKLD1 STMN1 STMN3 STMND1 STMP1 STN1 STOML1 STOML2 STON2 STPG1 STPG2
STRA6 STRA8 STRADA STRADB STRAP STRBP STRIP1 STRIP2 STRN STRN3 STRN4 STT3A STT3B STUB1 STUM STX10 STX12 STX16 STX16-NPEPL1 STX17 STX18 STX1A STX1B STX2 STX3
STX4 STX5 STX6 STX7 STX8 STXBP1 STXBP2 STXBP3 STXBP4 STXBP5 STXBP6 STYK1 STYX STYXL1 SUB1 SUCLA2 SUCLG1 SUCLG2 SUCNR1 SUCO SUDS3 SUFU SUGCT SUGP1 SUGP2
SUGT1 SULF2 SULT1A1 SULT1C2 SULT2B1 SULT6B1 SUMF1 SUMF2 SUMO1 SUMO2 SUMO3 SUN1 SUN2 SUN3 SUOX SUPT16H SUPT20H SUPT3H SUPT4H1 SUPT5H SUPT7L SUPV3L1 SURF4 SURF6 SUSD1
SUSD4 SUSD6 SUV39H1 SUV39H2 SUZ12 SV2A SV2B SVBP SVIL SVIP SWAP70 SWI5 SWT1 SYAP1 SYBU SYCE1 SYCE2 SYCE3 SYCN SYCP2L SYDE1 SYDE2 SYF2 SYK SYMPK
SYN1 SYN2 SYN3 SYNC SYNCRIP SYNE1 SYNE2 SYNGAP1 SYNGR2 SYNGR3 SYNGR4 SYNJ1 SYNJ2 SYNPO SYNPO2 SYNPO2L SYNRG SYP SYPL1 SYPL2 SYS1 SYS1-DBNDD2 SYT1 SYT10 SYT11
SYT12 SYT3 SYT5 SYT7 SYT8 SYTL1 SYTL2 SYTL3 SYVN1 SZRD1 SZT2 TAB1 TAB2 TAB3 TAC1 TACC1 TACC2 TACC3 TACO1 TACR1 TADA1 TADA2B TADA3 TAF1 TAF10
TAF11 TAF12 TAF13 TAF15 TAF1A TAF1B TAF1C TAF1D TAF2 TAF3 TAF4 TAF4B TAF5 TAF5L TAF6 TAF6L TAF7 TAF8 TAF9 TAF9B TAFA2 TAFAZZIN TAGLN TAGLN2 TALDO1
TAMALIN TAMM41 TANC1 TANGO2 TANGO6 TANK TAOK1 TAOK2 TAOK3 TAP1 TAPBP TAPBPL TAPT1 TARBP1 TARBP2 TARDBP TARS1 TARS2 TARS3 TAS1R1 TAS2R1 TAS2R14 TASOR TASOR2 TASP1
TATDN1 TATDN2 TATDN3 TAX1BP1 TAX1BP3 TBC1D1 TBC1D10A TBC1D10B TBC1D12 TBC1D13 TBC1D14 TBC1D15 TBC1D16 TBC1D17 TBC1D19 TBC1D2 TBC1D20 TBC1D22A TBC1D22B TBC1D23 TBC1D24 TBC1D25 TBC1D2B TBC1D30 TBC1D31
TBC1D32 TBC1D4 TBC1D5 TBC1D7 TBC1D8 TBC1D8B TBC1D9 TBCA TBCB TBCC TBCCD1 TBCD TBCE TBCEL TBCK TBK1 TBKBP1 TBL1X TBL1XR1 TBL2 TBL3 TBP TBPL1 TBX15 TBX18
TBX2 TBX3 TBX6 TBXA2R TBXAS1 TCAF1 TCAIM TCEA1 TCEA2 TCEAL1 TCEAL3 TCEAL8 TCEAL9 TCEANC TCEANC2 TCERG1 TCF12 TCF19 TCF21 TCF24 TCF25 TCF3 TCF4 TCF7 TCF7L1
TCF7L2 TCFL5 TCHP TCIM TCIRG1 TCN2 TCOF1 TCP1 TCP11L1 TCP11L2 TCTA TCTN1 TCTN2 TCTN3 TDG TDP1 TDP2 TDRD3 TDRD7 TDRKH TDRP TEAD1 TEAD2 TEAD3 TEAD4
TEC TECR TEDC1 TEDC2 TEF TEFM TEKT3 TELO2 TEN1 TENM2 TENM3 TENM4 TENT2 TENT4A TENT4B TENT5A TENT5B TENT5C TEP1 TEPSIN TERF1 TERF2IP TERT TES TESK1
TESK2 TESMIN TESPA1 TET1 TET2 TET3 TEX10 TEX12 TEX14 TEX15 TEX2 TEX22 TEX261 TEX264 TEX30 TEX38 TEX48 TEX9 TFAM TFAP2A TFAP2C TFAP4 TFB1M TFB2M TFCP2
TFDP1 TFDP2 TFE3 TFEB TFG TFIP11 TFPI TFPI2 TFPT TFRC TGDS TGFA TGFB1 TGFB1I1 TGFB2 TGFB3 TGFBI TGFBR2 TGFBR3 TGFBR3L TGFBRAP1 TGIF1 TGIF2 TGIF2-RAB5IF TGM5
TGOLN2 TGS1 THADA THAP1 THAP10 THAP11 THAP12 THAP2 THAP4 THAP5 THAP6 THAP7 THAP8 THAP9 THBD THBS3 THBS4 THEM4 THEM6 THG1L THNSL1 THOC1 THOC2 THOC3 THOC5
THOC6 THOC7 THOP1 THRA THRAP3 THRB THSD4 THTPA THUMPD1 THUMPD2 THUMPD3 THY1 THYN1 TIA1 TIAL1 TIAM1 TIAM2 TICAM2 TICRR TIFA TIGAR TIGD1 TIGD2 TIGD3 TIGD4
TIGD5 TIGD6 TIGD7 TIMCC TIMELESS TIMM10 TIMM10B TIMM13 TIMM17A TIMM17B TIMM21 TIMM22 TIMM23 TIMM29 TIMM44 TIMM50 TIMM8A TIMM8B TIMM9 TIMMDC1 TIMP2 TINF2 TIPARP TIPE1 TIPE3
TIPIN TIPRL TIRAP TJAP1 TJP1 TJP2 TK1 TK2 TKFC TKT TLCD1 TLCD3B TLCD4 TLCD4-RWDD3 TLCD5 TLDC2 TLE1 TLE2 TLE3 TLE4 TLE6 TLK1 TLK2 TLL1 TLL2
TLN2 TLNRD1 TLR1 TLR3 TLR4 TLR5 TLR6 TLX1 TM2D1 TM2D2 TM2D3 TM4SF1 TM4SF19 TM4SF4 TM7SF3 TM9SF1 TM9SF2 TM9SF3 TM9SF4 TMA16 TMA7 TMBIM1 TMBIM4 TMBIM6 TMC1
TMC3 TMC4 TMC6 TMC8 TMCC1 TMCC2 TMCC3 TMCO1 TMCO4 TMCO6 TMED1 TMED2 TMED3 TMED4 TMED5 TMED8 TMED9 TMEFF1 TMEFF2 TMEM100 TMEM101 TMEM105 TMEM106A TMEM106B TMEM106C
TMEM107 TMEM108 TMEM109 TMEM11 TMEM115 TMEM116 TMEM117 TMEM120B TMEM121 TMEM121B TMEM123 TMEM126A TMEM126B TMEM127 TMEM128 TMEM131 TMEM131L TMEM132A TMEM134 TMEM135 TMEM138 TMEM140 TMEM141 TMEM143 TMEM144
TMEM145 TMEM147 TMEM14A TMEM14B TMEM14C TMEM150A TMEM154 TMEM156 TMEM160 TMEM161A TMEM161B TMEM163 TMEM164 TMEM165 TMEM167A TMEM167B TMEM168 TMEM169 TMEM17 TMEM170A TMEM170B TMEM175 TMEM177 TMEM178B TMEM179B
TMEM18 TMEM182 TMEM183A TMEM184A TMEM184B TMEM185A TMEM185B TMEM186 TMEM187 TMEM192 TMEM198 TMEM200A TMEM200B TMEM200C TMEM203 TMEM208 TMEM209 TMEM212 TMEM213 TMEM214 TMEM216 TMEM217 TMEM218 TMEM219 TMEM222
TMEM229B TMEM230 TMEM231 TMEM232 TMEM234 TMEM237 TMEM238 TMEM242 TMEM243 TMEM244 TMEM245 TMEM248 TMEM250 TMEM253 TMEM254 TMEM255A TMEM255B TMEM256 TMEM256-PLSCR3 TMEM258 TMEM259 TMEM26 TMEM260 TMEM263 TMEM266
TMEM267 TMEM268 TMEM272 TMEM278 TMEM33 TMEM35B TMEM38A TMEM38B TMEM39A TMEM39B TMEM41A TMEM41B TMEM43 TMEM44 TMEM45A TMEM50A TMEM50B TMEM51 TMEM52 TMEM53 TMEM59 TMEM59L TMEM60 TMEM62 TMEM63A
TMEM63B TMEM64 TMEM65 TMEM67 TMEM68 TMEM69 TMEM70 TMEM74 TMEM79 TMEM80 TMEM82 TMEM87A TMEM8B TMEM9 TMEM91 TMEM92 TMEM94 TMEM98 TMEM9B TMF1 TMIGD2 TMLHE TMOD2 TMOD3 TMPO
TMPPE TMSB10 TMSB4X TMT1A TMT1B TMTC1 TMTC2 TMTC3 TMUB1 TMUB2 TMX1 TMX2 TMX3 TMX4 TNC TNFAIP1 TNFAIP2 TNFAIP3 TNFAIP8 TNFRSF10A TNFRSF10B TNFRSF10C TNFRSF10D TNFRSF11A TNFRSF12A
TNFRSF13B TNFRSF17 TNFRSF19 TNFRSF1A TNFRSF1B TNFRSF21 TNFRSF9 TNFSF10 TNFSF12 TNFSF15 TNFSF9 TNIK TNIP1 TNIP2 TNIP3 TNK2 TNKS TNKS2 TNNC1 TNNC2 TNNI3K TNNT1 TNPO1 TNPO2 TNPO3
TNRC18 TNRC6A TNRC6B TNRC6C TNS1 TNS2 TNS3 TNXB TOB1 TOB2 TOE1 TOLLIP TOM1 TOM1L1 TOMM20 TOMM20L TOMM22 TOMM34 TOMM40 TOMM40L TOMM5 TOMM6 TOMM7 TOMM70 TONSL
TOP1 TOP1MT TOP2A TOP2B TOP3A TOP3B TOP6BL TOPBP1 TOPORS TOR1A TOR1AIP1 TOR1AIP2 TOR1B TOR2A TOR3A TOR4A TOX TOX3 TP53 TP53BP1 TP53BP2 TP53I13 TP53I3 TP53INP1 TP53INP2
TP53RK TP53TG5 TPBG TPCN1 TPCN2 TPD52 TPD52L1 TPD52L2 TPGS1 TPGS2 TPI1 TPK1 TPM1 TPM2 TPM3 TPM4 TPMT TPP2 TPPP3 TPR TPRA1 TPRG1 TPRKB TPRN TPST1
TPST2 TPT1 TPX2 TRA2A TRA2B TRABD TRABD2A TRAC TRADD TRAF1 TRAF2 TRAF3 TRAF3IP2 TRAF4 TRAF5 TRAF6 TRAF7 TRAFD1 TRAIP TRAJ23 TRAJ7 TRAK1 TRAK2 TRAM1 TRAM1L1
TRAM2 TRAP1 TRAPPC1 TRAPPC10 TRAPPC11 TRAPPC12 TRAPPC13 TRAPPC14 TRAPPC2 TRAPPC2B TRAPPC2L TRAPPC3 TRAPPC4 TRAPPC5 TRAPPC6A TRAPPC6B TRAPPC8 TRAPPC9 TRAT1 TRAV24 TRBJ2-7 TRBV13 TRBV14 TRDMT1 TRDN
TRERF1 TREX1 TREX2 TRGV1 TRIAP1 TRIB1 TRIB2 TRIB3 TRIM11 TRIM13 TRIM14 TRIM15 TRIM16 TRIM16L TRIM2 TRIM21 TRIM23 TRIM24 TRIM25 TRIM26 TRIM27 TRIM28 TRIM3 TRIM32 TRIM33
TRIM34 TRIM35 TRIM36 TRIM37 TRIM38 TRIM39 TRIM4 TRIM41 TRIM44 TRIM45 TRIM46 TRIM47 TRIM52 TRIM55 TRIM56 TRIM59 TRIM6 TRIM6-TRIM34 TRIM61 TRIM65 TRIM66 TRIM68 TRIM69 TRIM7 TRIM71
TRIM8 TRIM9 TRIO TRIOBP TRIP10 TRIP11 TRIP12 TRIP13 TRIP4 TRIP6 TRIR TRIT1 TRMO TRMT1 TRMT10A TRMT10B TRMT10C TRMT11 TRMT112 TRMT13 TRMT1L TRMT2A TRMT44 TRMT5 TRMT6
TRMT61B TRMU TRNAU1AP TRNP1 TRNT1 TRO TROAP TRPC1 TRPC4AP TRPM3 TRPM7 TRPM8 TRPS1 TRPT1 TRPV2 TRPV3 TRRAP TRUB1 TRUB2 TSACC TSC1 TSC22D1 TSC22D2 TSC22D4 TSEN15
TSEN2 TSEN34 TSEN54 TSFM TSG101 TSGA10 TSHZ1 TSHZ3 TSKU TSLIG1 TSLIG2 TSLIG3A TSLIG3B TSLIG3C TSLP TSN TSNARE1 TSNAX TSNAX-DISC1 TSNAXIP1 TSPAN1 TSPAN10 TSPAN12 TSPAN14 TSPAN16
TSPAN17 TSPAN18 TSPAN19 TSPAN2 TSPAN3 TSPAN31 TSPAN4 TSPAN5 TSPAN7 TSPOAP1 TSPYL1 TSPYL2 TSPYL4 TSPYL5 TSR3 TSSC4 TSSK3 TSSK6 TSTD1 TSTD2 TSTD3P TTBK1 TTBK2 TTC1 TTC13
TTC14 TTC19 TTC21A TTC21B TTC23 TTC23L TTC27 TTC28 TTC3 TTC31 TTC32 TTC33 TTC38 TTC39A TTC39B TTC39C TTC4 TTC5 TTC7A TTC8 TTC9 TTC9B TTC9C TTF1 TTF2
TTI1 TTI2 TTK TTL TTLL1 TTLL11 TTLL12 TTLL13 TTLL4 TTLL5 TTLL6 TTLL7 TTLL9 TTPAL TTYH2 TUBA1A TUBA1B TUBA1C TUBA4A TUBA4B TUBB TUBB2A TUBB2B TUBB3 TUBB4B
TUBB6 TUBD1 TUBE1 TUBG1 TUBG2 TUBGCP2 TUBGCP3 TUBGCP4 TUBGCP5 TUBGCP6 TUFM TULP2 TULP3 TULP4 TUSC1 TUSC2 TUSC3 TUT1 TUT4 TUT7 TVP23B TWF1 TWF2 TWIST1 TWIST2
TWNK TWSG1 TXK TXLNA TXLNB TXLNG TXN TXN2 TXNDC11 TXNDC12 TXNDC15 TXNDC17 TXNDC5 TXNDC9 TXNIP TXNL1 TXNL4A TXNL4B TXNRD1 TXNRD2 TXNRD3 TYK2 TYMS TYSND1 TYW1
TYW1B TYW2 TYW3 TYW5 TZMP1 U2AF1L4 U2AF2 U2SURP UACA UAP1 UAP1L1 UBA1 UBA2 UBA3 UBA5 UBA52 UBA6 UBA7 UBAC1 UBAC2 UBALD1 UBALD2 UBAP1 UBAP2 UBAP2L
UBASH3B UBB UBC UBE2B UBE2C UBE2D1 UBE2D2 UBE2D3 UBE2D4 UBE2E1 UBE2E2 UBE2E3 UBE2F UBE2F-SCLY UBE2G1 UBE2G2 UBE2H UBE2I UBE2J1 UBE2J2 UBE2K UBE2L5 UBE2M UBE2N UBE2Q1
UBE2Q2 UBE2Q2P16 UBE2R2 UBE2S UBE2T UBE2V1 UBE2V2 UBE2W UBE2Z UBE3A UBE3B UBE3C UBE3D UBE4A UBE4B UBFD1 UBIAD1 UBL7 UBLCP1 UBN1 UBN2 UBOX5 UBP1 UBQLN1 UBQLN2
UBQLN4 UBR1 UBR2 UBR3 UBR4 UBR5 UBR7 UBTD1 UBTD2 UBTF UBXN1 UBXN11 UBXN2A UBXN2B UBXN4 UBXN6 UBXN7 UBXN8 UCHL1 UCHL3 UCHL5 UCK1 UCN2 UCP2 UEVLD
UFC1 UFD1 UFL1 UFM1 UFSP1 UFSP2 UGCG UGDH UGGT1 UGGT2 UGP2 UGT1A1 UGT1A6 UGT1A9 UGT2B7 UGT3A2 UHMK1 UHRF1 UHRF2 UIMC1 ULBP1 ULK1 ULK2 ULK3 ULK4
UMAD1 UMODL1 UMPS UNC119 UNC13B UNC45A UNC50 UNC5B UNC5CL UNC79 UNC93B1 UNG UNK UNKL UPF1 UPF2 UPF3A UPK2 UPK3A UPK3BL1 UPP1 UPP2 UQCC1 UQCC2 UQCC3
UQCC4 UQCC5 UQCC6 UQCR10 UQCR11 UQCRB UQCRC1 UQCRC2 UQCRFS1 UQCRH UQCRQ URB1 URB2 URGCP URI1 URM1 UROD UROS USB1 USE1 USF1 USF2 USF3 USHBP1 USO1
USP1 USP10 USP11 USP12 USP13 USP14 USP15 USP16 USP18 USP19 USP2 USP20 USP21 USP22 USP24 USP25 USP28 USP3 USP30 USP31 USP32 USP33 USP34 USP35 USP36
USP37 USP38 USP39 USP4 USP40 USP41P USP42 USP43 USP44 USP45 USP47 USP48 USP49 USP5 USP51 USP53 USP54 USP6NL USP7 USP8 USP9X USPL1 UST UTP11 UTP15
UTP18 UTP20 UTP23 UTP25 UTP3 UTP4 UTP6 UTRN UTS2B UVSSA UXS1 UXT VAC14 VAMP1 VAMP2 VAMP4 VAMP7 VAMP8 VANGL1 VAPA VAPB VARS2 VASH1 VASP VAT1
VAV2 VAV3 VAX2 VBP1 VCAM1 VCAN VCF1 VCF2 VCL VCP VCPIP1 VCPKMT VDAC1 VDAC2 VDAC3 VEGFB VEGFC VEPH1 VEZF1 VEZT VGF VGLL3 VGLL4 VHL VILL
VIM VIPAS39 VIRMA VIT VKORC1 VKORC1L1 VMA12 VMA21 VMA22 VMAC VMP1 VOPP1 VPS11 VPS13A VPS13B VPS13C VPS13D VPS16 VPS18 VPS25 VPS26A VPS26B VPS26C VPS28 VPS29
VPS33A VPS33B VPS35 VPS35L VPS36 VPS37A VPS37C VPS39 VPS41 VPS45 VPS4A VPS4B VPS50 VPS51 VPS52 VPS53 VPS54 VPS72 VPS8 VPS9D1 VRK1 VRK2 VRK3 VRTN VSIG10
VSIG10L VSIG8 VSNL1 VTA1 VTI1A VTI1B VTN VWA1 VWA5A VWA8 VWC2 VWDE VWF WAC WAPL WARS1 WARS2 WAS WASF1 WASF2 WASF3 WASHC2A WASHC3 WASHC4 WASHC5
WASL WBP1 WBP11 WBP1L WBP2 WBP2NL WBP4 WDCP WDFY1 WDFY2 WDFY3 WDHD1 WDPCP WDR1 WDR11 WDR12 WDR13 WDR18 WDR19 WDR20 WDR24 WDR25 WDR26 WDR27 WDR3
WDR31 WDR33 WDR35 WDR36 WDR37 WDR38 WDR4 WDR41 WDR43 WDR44 WDR45 WDR45B WDR46 WDR47 WDR48 WDR5 WDR53 WDR54 WDR55 WDR59 WDR5B WDR6 WDR62 WDR7 WDR70
WDR73 WDR74 WDR75 WDR76 WDR77 WDR81 WDR82 WDR83 WDR83OS WDR87 WDR89 WDR90 WDR91 WDR93 WDR97 WDSUB1 WDTC1 WFDC3 WHAMM WHR1 WHRN WIPF1 WIPF2 WIPF3 WIPI1
WIPI2 WIZ WLS WNK1 WNK3 WNK4 WNT10A WNT10B WNT16 WNT2B WNT3 WNT5A WNT5B WRAP53 WRAP73 WRN WRNIP1 WSB1 WSB2 WT1 WTAP WWC1 WWC2 WWC3 WWOX
WWP1 WWP2 WWTR1 XAB2 XBP1 XDH XIAP XK XKR6 XKR9 XPA XPC XPNPEP1 XPNPEP3 XPO1 XPO4 XPO5 XPO6 XPO7 XPOT XRCC1 XRCC2 XRCC3 XRCC4 XRCC5
XRCC6 XRN1 XRN2 XRRA1 XTBD1 XXYLT1 XYLB XYLT2 YAE1 YAF2 YAP1 YARS1 YARS2 YBEY YBX1 YBX3 YDJC YEATS2 YEATS4 YES1 YIF1A YIPF1 YIPF2 YIPF3 YIPF4
YIPF5 YIPF6 YIPF7 YJU2 YJU2B YLPM1 YME1L1 YOD1 YPEL2 YPEL3 YPEL4 YPEL5 YRDC YTHDC1 YTHDC2 YTHDF1 YTHDF2 YTHDF3 YWHAB YWHAE YWHAG YWHAH YWHAZ YY1AP1 ZAR1L
ZBED1 ZBED11 ZBED3 ZBED4 ZBED5 ZBED6 ZBED8 ZBED8L ZBP1 ZBTB1 ZBTB10 ZBTB11 ZBTB12 ZBTB14 ZBTB16 ZBTB17 ZBTB18 ZBTB20 ZBTB21 ZBTB22 ZBTB24 ZBTB25 ZBTB26 ZBTB3 ZBTB32
ZBTB34 ZBTB35 ZBTB37 ZBTB38 ZBTB39 ZBTB4 ZBTB41 ZBTB42 ZBTB43 ZBTB44 ZBTB45 ZBTB47 ZBTB48 ZBTB49 ZBTB5 ZBTB6 ZBTB7A ZBTB7B ZBTB7C ZBTB8A ZBTB8B ZBTB9 ZC2HC1A ZC2HC1C ZC3H10
ZC3H11A ZC3H11D ZC3H12A ZC3H13 ZC3H14 ZC3H15 ZC3H18 ZC3H3 ZC3H4 ZC3H6 ZC3H7A ZC3H8 ZC3HAV1 ZC3HC1 ZC4H2 ZCCHC10 ZCCHC14 ZCCHC17 ZCCHC2 ZCCHC24 ZCCHC4 ZCCHC7 ZCCHC8 ZCCHC9 ZCRB1
ZCWPW1 ZCWPW2 ZDBF2 ZDHHC1 ZDHHC12 ZDHHC13 ZDHHC14 ZDHHC16 ZDHHC17 ZDHHC18 ZDHHC2 ZDHHC20 ZDHHC21 ZDHHC23 ZDHHC24 ZDHHC3 ZDHHC4 ZDHHC5 ZDHHC6 ZDHHC7 ZDHHC9 ZEB1 ZEB2 ZER1 ZFAND1
ZFAND2A ZFAND2B ZFAND3 ZFAND4 ZFAND5 ZFAND6 ZFAT ZFC3H1 ZFHX2 ZFHX3 ZFHX4 ZFP1 ZFP14 ZFP2 ZFP28 ZFP30 ZFP36 ZFP36L1 ZFP36L2 ZFP42 ZFP62 ZFP64 ZFP69 ZFP69B ZFP82
ZFP90 ZFP91 ZFP91-CNTF ZFPL1 ZFR ZFR2 ZFTA ZFTRAF1 ZFX ZFY ZFYVE16 ZFYVE19 ZFYVE21 ZFYVE26 ZFYVE27 ZFYVE28 ZFYVE9 ZGLP1 ZGPAT ZGRF1 ZHX2 ZHX3 ZIC1 ZIC2 ZIC3
ZIC4 ZIK1 ZKSCAN1 ZKSCAN2 ZKSCAN3 ZKSCAN4 ZKSCAN5 ZKSCAN7 ZKSCAN8 ZMAT1 ZMAT2 ZMAT3 ZMAT5 ZMIZ1 ZMIZ2 ZMPSTE24 ZMYM1 ZMYM2 ZMYM3 ZMYM4 ZMYM5 ZMYM6 ZMYND10 ZMYND11 ZMYND12
ZMYND15 ZMYND19 ZMYND8 ZNF10 ZNF100 ZNF106 ZNF107 ZNF112 ZNF114 ZNF117 ZNF12 ZNF121 ZNF133 ZNF134 ZNF136 ZNF138 ZNF14 ZNF140 ZNF142 ZNF143 ZNF146 ZNF148 ZNF155 ZNF16 ZNF160
ZNF165 ZNF17 ZNF174 ZNF175 ZNF177 ZNF18 ZNF180 ZNF181 ZNF182 ZNF184 ZNF185 ZNF189 ZNF19 ZNF195 ZNF197 ZNF2 ZNF200 ZNF202 ZNF205 ZNF207 ZNF211 ZNF212 ZNF214 ZNF215 ZNF217
ZNF219 ZNF221 ZNF222 ZNF223 ZNF224 ZNF225 ZNF226 ZNF227 ZNF23 ZNF230 ZNF232 ZNF233 ZNF234 ZNF235 ZNF236 ZNF24 ZNF248 ZNF25 ZNF250 ZNF251 ZNF253 ZNF256 ZNF26 ZNF260 ZNF263
ZNF264 ZNF266 ZNF267 ZNF268 ZNF273 ZNF274 ZNF276 ZNF277 ZNF28 ZNF280B ZNF280D ZNF281 ZNF282 ZNF283 ZNF284 ZNF285 ZNF286A ZNF286B ZNF287 ZNF292 ZNF296 ZNF3 ZNF30 ZNF302 ZNF304
ZNF311 ZNF316 ZNF317 ZNF318 ZNF319 ZNF32 ZNF320 ZNF321P ZNF322 ZNF324 ZNF324B ZNF326 ZNF329 ZNF331 ZNF333 ZNF335 ZNF337 ZNF33A ZNF33B ZNF34 ZNF341 ZNF343 ZNF345 ZNF346 ZNF347
ZNF35 ZNF350 ZNF354A ZNF354B ZNF354C ZNF358 ZNF362 ZNF365 ZNF366 ZNF367 ZNF37A ZNF382 ZNF383 ZNF384 ZNF385A ZNF385B ZNF391 ZNF394 ZNF395 ZNF396 ZNF397 ZNF398 ZNF404 ZNF407 ZNF408
ZNF41 ZNF410 ZNF414 ZNF415 ZNF416 ZNF417 ZNF419 ZNF420 ZNF423 ZNF425 ZNF426 ZNF428 ZNF429 ZNF43 ZNF430 ZNF431 ZNF432 ZNF433 ZNF436 ZNF438 ZNF44 ZNF440 ZNF441 ZNF442 ZNF443
ZNF444 ZNF445 ZNF446 ZNF449 ZNF45 ZNF451 ZNF460 ZNF461 ZNF462 ZNF468 ZNF470 ZNF471 ZNF473 ZNF48 ZNF480 ZNF483 ZNF484 ZNF487 ZNF488 ZNF490 ZNF493 ZNF496 ZNF497 ZNF500 ZNF501
ZNF502 ZNF503 ZNF507 ZNF510 ZNF511 ZNF511-PRAP1 ZNF512 ZNF512B ZNF513 ZNF514 ZNF516 ZNF517 ZNF518A ZNF518B ZNF519 ZNF521 ZNF524 ZNF525 ZNF526 ZNF527 ZNF528 ZNF529 ZNF530 ZNF532 ZNF536
ZNF540 ZNF543 ZNF544 ZNF546 ZNF547 ZNF548 ZNF550 ZNF551 ZNF552 ZNF554 ZNF555 ZNF558 ZNF559 ZNF561 ZNF562 ZNF563 ZNF564 ZNF565 ZNF566 ZNF567 ZNF568 ZNF569 ZNF57 ZNF570 ZNF571
ZNF573 ZNF574 ZNF575 ZNF576 ZNF577 ZNF579 ZNF580 ZNF581 ZNF582 ZNF583 ZNF584 ZNF585A ZNF585B ZNF586 ZNF587 ZNF587B ZNF589 ZNF592 ZNF594 ZNF596 ZNF598 ZNF599 ZNF606 ZNF607 ZNF608
ZNF609 ZNF610 ZNF611 ZNF613 ZNF614 ZNF615 ZNF616 ZNF619 ZNF620 ZNF621 ZNF622 ZNF623 ZNF624 ZNF625 ZNF625-ZNF20 ZNF627 ZNF628 ZNF629 ZNF630 ZNF638 ZNF639 ZNF641 ZNF644 ZNF646 ZNF649
ZNF652 ZNF653 ZNF654 ZNF655 ZNF658 ZNF66 ZNF664 ZNF667 ZNF668 ZNF672 ZNF674 ZNF675 ZNF677 ZNF678 ZNF680 ZNF682 ZNF684 ZNF687 ZNF688 ZNF689 ZNF691 ZNF692 ZNF696 ZNF699 ZNF7
ZNF70 ZNF700 ZNF701 ZNF703 ZNF704 ZNF706 ZNF707 ZNF708 ZNF709 ZNF71 ZNF710 ZNF711 ZNF713 ZNF717 ZNF718 ZNF721 ZNF736 ZNF74 ZNF740 ZNF746 ZNF747 ZNF749 ZNF75A ZNF75D ZNF76
ZNF761 ZNF764 ZNF765 ZNF766 ZNF768 ZNF770 ZNF771 ZNF772 ZNF774 ZNF775 ZNF777 ZNF778 ZNF780A ZNF780B ZNF782 ZNF783 ZNF784 ZNF785 ZNF786 ZNF787 ZNF788P ZNF789 ZNF79 ZNF790 ZNF791
ZNF793 ZNF799 ZNF8 ZNF800 ZNF804A ZNF805 ZNF808 ZNF81 ZNF813 ZNF816 ZNF821 ZNF823 ZNF827 ZNF829 ZNF83 ZNF830 ZNF836 ZNF837 ZNF839 ZNF84 ZNF843 ZNF845 ZNF846 ZNF85 ZNF850
ZNF852 ZNF853 ZNF860 ZNF862 ZNF865 ZNF875 ZNF879 ZNF880 ZNF891 ZNF91 ZNF92 ZNF93 ZNFX1 ZNG1B ZNG1C ZNG1E ZNHIT1 ZNHIT3 ZNHIT6 ZNRD2 ZNRF1 ZNRF2 ZNRF3 ZP1 ZP3
ZPBP ZPLD1 ZPR1 ZRANB2 ZRANB3 ZRSR2 ZSCAN10 ZSCAN12 ZSCAN16 ZSCAN18 ZSCAN20 ZSCAN21 ZSCAN22 ZSCAN23 ZSCAN25 ZSCAN26 ZSCAN29 ZSCAN30 ZSCAN31 ZSCAN32 ZSCAN5A ZSCAN9 ZSWIM1 ZSWIM2 ZSWIM3
ZSWIM4 ZSWIM6 ZSWIM7 ZSWIM8 ZSWIM9 ZUP1 ZW10 ZWILCH ZWINT ZXDC ZYG11A ZYG11B ZYX ZZEF1 ZZZ3
